Organism: Aspergillus nidulans FGSC A4
Source: Gene Ontology annotations
Aspect: molecular function
Evidence codes: IBA biological aspect of ancestor

Genes annotated directly (1):
- ANIA_08993 (uncharacterized protein): enables, IBA

GO term: spermine transmembrane transporter activity
Enables the transfer of spermine from one side of a membrane to the other. Spermine is a polybasic amine found in human sperm, in ribosomes and in some viruses, which is involved in nucleic acid packaging. Synthesis is regulated by ornithine decarboxylase which plays a key role in control of DNA replication.
Identifier: GO:0000297
Parent terms: is a polyamine transmembrane transporter activity
